330 min post first-cleavage Ce
Caenorhabditis elegans, WormBase development annotations

The time period encompassing the 330th minute post first cleavage at 20 Centigrade with respect to Sulston's lineage tree.

Identifier: WBls:0000441
Parent terms: is a occurrent; is a C. elegans life stage occurring during enclosing embryo; part of enclosing embryo Ce

Genes expressed at this stage: WBPaper00040986 (66):
lin-39 rad-54.L2 nhr-49 nhr-25 egl-5 sdz-28 F21D5.9 ceh-43 alr-1 gadr-1 ceh-21 glp-1 nhr-69 swsn-7 vab-7 tbx-9 moe-3 pbrm-1 zip-8 rbm-26 T22C8.3 lin-32 nhr-68 lin-26 tlp-1
ttx-3 cep-1 die-1 sma-9 ama-1 dsl-1 fkh-4 F16B12.6 elt-6 tps-2 R144.3 mnm-2 tbx-8 sup-37 mab-5 nfyb-1 ceh-41 madf-10 saeg-2 lsy-27 ges-1 egl-27 unc-130 C50F7.5 pal-1
nhr-23 tbx-11 C25D7.10 nhr-171 cnd-1 ceh-6 ceh-16 eor-1 attf-4 dhhc-10 elt-1 myrf-2 cdc-5L mir-57 pgp-3 pha-4
